Organism: Homo sapiens
Source: Harmonizome dataset CTD Gene-Chemical Interactions
Set type: chemical
Association: gene-chemical associations by manual literature curation
Measurement: association by literature curation

Genes (9):
- IL1B (interleukin 1 beta)
- CYP2D6 (cytochrome P450 family 2 subfamily D member 6 (gene/pseudogene))
- TNF (tumor necrosis factor)
- BCHE (butyrylcholinesterase)
- HRH1 (histamine receptor H1)
- SLC22A5 (solute carrier family 22 member 5)
- IL6 (interleukin 6)
- NGF (nerve growth factor)
- HRH2 (histamine receptor H2)

Gene list: Promethazine
A tertiary amine that is a substituted phenothiazine in which the ring nitrogen at position 10 is attached to C-3 of an N,N-dimethylpropan-2-amine moiety. (Chemical Entities of Biological Interest Ontology, CHEBI_8461)
Link: http://ctdbase.org/detail.go?type=chem&acc=D011398
